NEK4
Homo sapiens, Enrichr library BioPlex 2017

Set type: proteins that physically interact with the named protein or belong to its complex
Resource: http://bioplex.hms.harvard.edu/

Genes (19):
PRKAB1 PCDHA12 HLA-C SDF4 C4BPB ISLR TXNDC15 PLAUR ZNG1A PCDHGB1 SPACA1 CTDSP2 SLC18A1 SKAP1 LAMP3 PCDHB11 CD79A GLMP HLA-E
